# OVOL1 (ovo like transcriptional repressor 1)

Organism: Homo sapiens
Source: ChEA3 tissue library, circulatory
Content: genes co-expressed with the factor in samples of this tissue

Co-expressed genes (300):
SLC22A1, DPYS, CDH16, HES5, NMB, MTCYBP4, CCL3L1, CCL18, RP11-758G22.1, RP11-404F10.6, ECRG4, SLC4A10, DNAI2, HLA-DRB7, MMP7, TXNP3, HSPE1P1, RP11-65B23.3, CSF2, HIGD1B, RP11-471J7.1, RP11-134E15.2, MRPS10P1, RP11-686D22.10, CD300LF,
GNLY, EAF2, RP3-468K18.5, RP3-369A17.6, CASKP1, HCAR3, SPP1, TMIGD3, TSLP, RPL21P38, ARC, KRT17, RP11-361A23.2, RP11-368J21.3, MFSD2A, RP11-294J22.5, UNCX, LY86, TRAV6, MTCO2P2, SNRPGP14, FTLP2, MOGAT1, RP11-817O13.1, RP11-3J10.7,
PLA2G7, OSM, MRPS36P1, TRGJ1, TRGJ2, KLF10, DLX5, HMGB1P21, RP11-807C20.2, AC079199.2, FOLR2, RP11-419L20.2, UBASH3A, MREG, FTL, CES1P2, RP11-251G23.2, TRIM36, HEATR9, CCL3L3, MMP12, NCF4, TM4SF19-DYNLT2B, ZNHIT1P1, ZNF177,
APOC1, MT1P3, NRBF2P3, RP11-416L21.2, ANKRD49, HMGB1P3, TIMCCP1, ATP5PF, LILRA4, TYROBP, CD80, CAMP, FTLP8, S100A3, CA2, GADD45B, NFKBIA, XCL2, SIGLEC12, TNF, IL36G, FCER1G, SNX10, MAP3K8, TIMM8BP2,
VMO1, CAMTA1, FABP5P12, FTLP1, TTC32, ADAM30, AC109638.1, LAMTOR5P1, AKR1D1, TMIGD2, TXN, CSTB, KMO, HSPD1P6, PSMC1P5, RP11-278L15.3, CYP7A1, TBXT, KRTAP3-2, TM4SF19, RP11-252I14.1, RP3-477M7.6, PTTG2, RP11-64C12.7, CD83,
RP11-297K7.1, POMP, RP11-471L13.3, CTSS, PAGE5, SDS, MMP9, RP11-333E13.2, MED30, CMA1, NDUFC2-KCTD14, MTCO1P4, FTLP3, TRBV6-2, APOC4-APOC2, MFSD6L, SPACA5, TRAV23DV6, GRP, LTA, SLC31A2, RPEP5, BHLHE22, AK6, KRTAP4-2,
MRPL36, AC131056.6, CCDC152, KRT18P46, OR7A1P, MTCO2P4, RP11-12K11.1, SNRPGP20, CCL3, CCRL2, RP3-468K18.7, AC104306.4, RP11-96F8.1, RPL21P32, NACA3P, CH17-219N22.1, CLIC4P1, CXCL2, RP11-200A13.1, MTND6P18, CYCSP48, IL4, RHOQP3, AC008834.2, CCL26,
TRGV1, DNAJB1, RP11-5P18.1, CXCL3, FCAMR, RP11-163O19.10, RP11-568J23.7, TMEM95, RP11-866E20.1, CCL17, ELOVL7, CRYGA, WDR95P, PSMB9, CTD-2060F24.1, BAALC, SLAMF7, DAO, RP11-505O17.1, GABRR1, PRSS2, SERPINE3, MRPS21P2, EIF4A3, KLRF1,
TRBV3-2, FTLP5, MTND6P32, C1QA, UPF3B, TRGC2, OR51E1, RP11-272G22.3, GFRA4, PRR13P7, NDUFB4P11, WTAP, SPINK1, SPTLC1P2, TDO2, SSX4, SSX4B, RP11-1217F2.17, HLA-DMA, RARRES2P5, RP1-169I5.4, RP11-481K16.2, RPS27P5, SRIP1, HES1,
DNASE2B, RP11-284B18.3, CYCSP17, MUSTN1, HSPE1P3, ZFAND2A, CALHM6, MTND1P23, APOE, TZMP1, CTC-554D6.1, RNASE2, MS4A4A, MTND6P15, KLRB1, HSPA1A, TEX12, THEMIS, CKS2, EGFL6, RP11-1084A12.1, SRPK2P1, PSME2, RP11-692N5.2, MTND6P9,
RPL21P12, TMEM70, HSPA1L, MTND6P12, CD72, RARRES2P3, RP11-802O23.4, AC008074.1, RP4-765C7.2, BCL2A1, IL19, GCHFR, LAMTOR5, RWDD4P2, METTL18, RLN1, RP11-12A2.1, HS3ST2, GEM, SIT1, RP11-665E10.1, IFI30, LAD1, MRPS18C, PTS,
LRRC69, NXT1, AC018693.5, IGSF6, CTD-2218K11.3, LRRC63, VAMP8, CLLU1-AS1, CH17-8C20.5, CCDC110, RP11-89K11.1, FABP5P6, SLC28A3, TMEM255A, RP11-49G2.4, FFAR3, RPS7P3, TRBV9, ZNF90P2, RP4-756H11.5, CCL20, PTPN20CP, LAMTOR3, DDIT3, CYP27B1
